Transcription factor: CREB5 (cAMP responsive element binding protein 5)
Species: Homo sapiens
Database: TFLink, small-scale evidence

Targets (12):
- ATP6V0E1 (ATPase H+ transporting V0 subunit e1): inferred by curator [TRRUST]; PMID 21132541, 29087512
- CFB (complement factor B): inferred by curator [TRRUST]; PMID 21132541, 29087512
- DGKG (diacylglycerol kinase gamma): inferred by curator [TRRUST]; PMID 21132541, 29087512
- LGALS3BP (galectin 3 binding protein): inferred by curator [TRRUST]; PMID 21132541, 29087512
- LY96 (lymphocyte antigen 96): inferred by curator [TRRUST]; PMID 21132541, 29087512
- MAPKAPK3 (MAPK activated protein kinase 3): inferred by curator [TRRUST]; PMID 21132541, 29087512
- MX1 (MX dynamin like GTPase 1): inferred by curator [TRRUST]; PMID 21132541, 29087512
- RASGRP3 (RAS guanyl releasing protein 3): inferred by curator [TRRUST]; PMID 21132541, 29087512
- RDX (radixin): inferred by curator [TRRUST]; PMID 21132541, 29087512
- STAT1 (signal transducer and activator of transcription 1): inferred by curator [TRRUST]; PMID 21132541, 29087512
- TGFBR3 (transforming growth factor beta receptor 3): inferred by curator [TRRUST]; PMID 21132541, 29087512
- TNFRSF11B (TNF receptor superfamily member 11b): inferred by curator [TRRUST]; PMID 21132541, 29087512
